elongated spermatid
Mus musculus, Alliance of Genome Resources curated wild-type expression

Identifier: EMAPA:38247
Parent terms: is a spermatid
Aspect: anatomical structure

Genes expressed here (6):
- Cadm1 (cell adhesion molecule 1): (TS28, immunohistochemistry) PMID:16382161
- Etv5 (ets variant 5): (TS28, immunohistochemistry) PMID:33219327
- Mast4 (microtubule associated serine/threonine kinase family member 4): (TS28, immunohistochemistry) PMID:33219327
- Odad3 (outer dynein arm docking complex subunit 3): (TS28, knock-in reporter) PMID:38920681
- Spata6 (spermatogenesis associated 6): (TS28, RNA in situ) PMID:12771232
- Tex55 (testis expressed 55): (TS28, immunohistochemistry) PMID:33458765
